Organism: Homo sapiens
Source: ChEA3 tissue library, liver
Content: genes co-expressed with the factor in samples of this tissue

Co-expressed genes (300):
MX1, DDX60, IFIH1, SLC4A4, OAS3, OAS2, IFIT1, HERC6, CNTNAP5, IFIT3, PARP9, IFI44L, RIGI, MAB21L2, IFI44, SLC12A2, NPBWR1, DDX60L, HELZ2, EIF2AK2, FAM171A1, ZNFX1, EPSTI1, DUX4L8, USP18,
DTX3L, DMRT3, CMPK2, IFIT5, CXCL10, OAS1, RSAD2, ISG15, PIK3AP1, SAMD9L, TRIM22, BATF2, RP11-848G14.5, HERC5, FGFR2, PARP14, SLC6A19, MAPK15, XAF1, PTCHD3, TRIM69, LAMP3, CXCL11, ADAR, ITIH5,
UBE2L6, APOL3, STAT2, TRIM14, IFI35, OR10Q1, RP11-206P5.2, ARRDC2, B4GALNT3, APOL6, OASL, BTN3A3, EVC, IFI6, PARP12, TNFSF10, KCNH3, TMEM63A, RTP4, SLC4A3, ERBB3, FRMD4A, IFIT2, ZNF623, IRF9,
PLSCR1, DHX58, PITPNM3, RBFOX1, GBP4, CMTR1, BTN3A1, SAMD9, CASR, CTD-2575K13.6, TAP2, TLR3, TDRD7, SLC5A8, GOLGA7B, FGFR3, TRIM25, SAMHD1, BICC1, MX2, ENPP2, HNF1B, KCNMA1, EPPK1, ETV7,
CXCL9, ELK4, RP11-497H16.8, GBP3, RBM43, TRANK1, RP4-641G12.3, TEKTIP1, CRHR2, CNP, GBP1, PPHLN1, MTCL1, FZR1, TRIM5, TRIM21, ACE, CTNND2, RHPN1, SP110, HACD2, IGKV1OR10-1, RNF213, CLDN1, TGOLN2,
UBA7, CRMP1, AC093162.5, SULT1C4, SMG7, KCTD3, IGKV1D-8, SMTNL1, IGHV1-69, SLC17A4, APP, NLRC5, ZNF33A, PCDHGC5, ATP11A, N4BP1, FPR3, SPACA5B, GCNT4, C6orf141, LAMP2, XCR1, SCARB2, GPRIN2, GGT6,
RP11-788A1.1, GABBR1, HUNK, ANKFY1, IRF7, MYD88, TRIM38, PHF11, ZBTB33, SEMA4G, CTSO, PRKAB2, TAP1, RP11-554L12.2, RP11-125O5.2, PCDHGB5, ADA2, KIAA1217, WWP1, FARP2, SLFN13, SYT4, IFI27, RIPK1, SEMA6A,
IGHV1OR15-4, RP11-361C13.1, EPHA10, HLA-DPA1, TRPV4, TRAV8-2, KIAA0319L, KCNC3, UBP1, SP100, RP4-809F18.1, IL18, HNF4G, TIFAB, PNPT1, HLA-DRA, ZNF33B, IGKV1D-33, SNX1, ESPNL, CYB5AP4, RNF19A, HTR1A, UBD, KLHL3,
SLFN5, STAT6, VAT1L, SOX9, PLEKHA6, OR10W1, NMI, TRIM26, ZFP3, IGKV1-8, TRAV19, VWA2, ATP12A, CTSS, OLFM5P, ITPRID2, IGHV1OR15-9, IPO8, XXBAC-BPG246D15.9, CCL8, GBP5, PHC1P1, LIPA, ILRUN, FAM166AP4,
OR2I1, EIF4E3, PABPC1L, AGO4, LAP3, IGKV1D-35, ZMYND11, RAPH1, CTD-2521M24.13, ERAP1, GALNT4, IGKV2-26, SPATA13, GPRASP2, ATRN, RP11-278L15.6, HLA-DOA, IGKV1OR2-6, BAK1P1, SPG11, STK32A, EFR3A, SLC15A3, RUFY4, LENG8,
TRBV10-2, HGSNAT, ALMS1P1, TRBV5-6, ZNF252P, RP1-223D17.1, STIMATE, PTPRF, CCR5, CTNND1, CARINH, SLC13A1, FAM111A, IGLV1-41, CASP7, MYORG, POGZ, CSPP1, NNT, RP11-407N17.3, RTP2, ZCCHC2, GABRE, ARHGAP12, RP11-795A2.2,
MAP4K3, PATL1, NDST1, UVSSA, HLA-F, GPRC5B, OPTN, ITIH2, ENTPD5, ENPEP, CDH6, CICP14, PLEKHA4, TSPOAP1, IGHV7-56, PLD1, FNDC3A, ELOVL2, VAMP1, RGS4, CPNE3, SLC25A28, GC, SARM1, NCOA2

Transcription factor: STAT1 (signal transducer and activator of transcription 1)
